Organism: Homo sapiens
Source: DisGeNET, all sources
Class: Disease or Syndrome

Score below 0.1, mostly text-mined (23):
- CD14 (CD14 molecule)
- IL2 (interleukin 2)
- AGRP (agouti related neuropeptide)
- CD40 (CD40 molecule)
- IL2RA (interleukin 2 receptor subunit alpha)
- IL6 (interleukin 6)
- IL7 (interleukin 7)
- IL7R (interleukin 7 receptor)
- IL10 (interleukin 10)
- TNFRSF9 (TNF receptor superfamily member 9)
- IL17A (interleukin 17A)
- CXCL10 (C-X-C motif chemokine ligand 10)
- ISG20 (interferon stimulated exonuclease gene 20)
- LBP (lipopolysaccharide binding protein)
- TNF (tumor necrosis factor)
- ARTN (artemin)
- CD163 (CD163 molecule)
- CXCL13 (C-X-C motif chemokine ligand 13)
- CD274 (CD274 molecule)
- FOXP3 (forkhead box P3)
- RTEL1 (regulator of telomere elongation helicase 1)
- PDCD1LG2 (programmed cell death 1 ligand 2)
- LINC02605 (long independently transcribed non-coding RNA 2605)

Disease: Systemic immune activation
UMLS: C4049273
